# combined oxidative phosphorylation deficiency 4

Organism: Rattus norvegicus
Source: Alliance of Genome Resources disease annotations
Evidence codes: IEA electronic annotation

A combined oxidative phosphorylation deficiency that has material basis in homozygous or compound heterozygous mutation in the TUFM gene on chromosome 16p11.2.

Associated genes (1):
- Tufm (Tu translation elongation factor, mitochondrial): implicated via orthology, IEA based on TUFM (Hsa)

Identifier: DOID:0111494
Synonyms: COMBINED OXIDATIVE PHOSPHORYLATION DEFECT TYPE 4; COXPD4; TUFM-RELATED CONDITION
Parent terms: is a autosomal recessive disease; is a combined oxidative phosphorylation deficiency
